mevalonate kinase activity
Candida albicans SC5314, Gene Ontology annotations

Catalysis of the reaction: (R)-mevalonate + ATP = (R)-5-phosphomevalonate + ADP + 2 H+.

Identifier: GO:0004496
Parent terms: is a kinase activity; is a phosphotransferase activity, alcohol group as acceptor
Aspect: molecular function
Evidence codes: IBA biological aspect of ancestor; ISS sequence or structural similarity

Genes annotated directly (2):
- ERG12 (mevalonate kinase): enables, IBA
- ERG8 (phosphomevalonate kinase): enables, ISS PMID:11243736
